# response to thyroxine

Organism: Homo sapiens
Source: miEAA, miRPathDB GO Biological process mature

microRNAs (1):
- hsa-miR-433-5p
